Structure: AVKL
Species: Caenorhabditis elegans
Database: WormBase anatomy annotations
Description: Ring and ventral cord interneuron.
Identifier: WBbt:0003845
Parent terms: is a head neuron; is a AVK; is a embryonic cell; part of ventral ganglion (post)

Genes expressed here (31):
- cam-1 (Tyrosine-protein kinase receptor cam-1): WBPaper00003851
- coel-1 (Tubulin-specific chaperone cofactor E-like protein): WBPaper00044287
- coq-8 (Atypical kinase coq-8, mitochondrial): WBPaper00027036
- dbl-1 (Protein dbl-1): WBPaper00003401
- dkf-2 (Serine/threonine-protein kinase dkf-2): WBPaper00035080
- efn-2 (Ephrin RBD domain-containing protein): WBPaper00044067 | enriched, WBPaper00061340
- fax-1 (Nuclear hormone receptor family member fax-1): WBPaper00003941; WBPaper00026828 | enriched, WBPaper00061340; WBPaper00065841
- flp-1 (SQPNFLRF-amide): WBPaper00003941; WBPaper00004727; WBPaper00024197; 1 more | enriched, WBPaper00061340; WBPaper00065841
- flp-14 (KHEYLRF-amide 4): uncertain, WBPaper00050496
- frpr-3 (G-protein coupled receptors family 1 profile domain-containing protein): WBPaper00055102 | enriched, WBPaper00061340; WBPaper00065841
- gcy-29 (Receptor-type guanylate cyclase gcy-29): WBPaper00027174
- glr-4 (GLutamate Receptor family (AMPA)): WBPaper00060815 | enriched, WBPaper00065841
- glr-5 (GLutamate Receptor family (AMPA)): WBPaper00004567 | enriched, WBPaper00061340; WBPaper00065841
- hlh-15 (Helix-loop-helix protein 15): WBPaper00066220 | enriched, WBPaper00061340; WBPaper00065841
- ins-27 (INSulin related): WBPaper00061409
- inx-19 (Innexin-19): WBPaper00034741 | enriched, WBPaper00061340; WBPaper00065841
- let-60 (Ras protein let-60): WBPaper00003049
- lin-41 (Protein lin-41): WBPaper00061922
- madd-4 (Protein madd-4): uncertain, WBPaper00040335
- ncs-1 (Neuronal calcium sensor 1): WBPaper00004666; WBPaper00050713 | enriched, WBPaper00061340
- nlp-49 (Neuropeptide-Like Protein): WBPaper00055247 | enriched, WBPaper00061340; WBPaper00065841
- nmur-1 (G-protein coupled receptors family 1 profile domain-containing protein): WBPaper00059641
- npr-10 (G-protein coupled receptors family 1 profile domain-containing protein): WBPaper00061871 | enriched, WBPaper00061340; WBPaper00065841
- ntc-1 (Nematocin): WBPaper00041683; WBPaper00041684
- pdf-1 (Pigment dispersing factor homolog pdf-1): WBPaper00060815 | enriched, WBPaper00061340; WBPaper00065841
- sox-2 (HMG box domain-containing protein;Transcription factor sox-2): WBPaper00047042; WBPaper00048517 | enriched, WBPaper00061340
- tax-6 (Serine/threonine-protein phosphatase 2B catalytic subunit): WBPaper00005148
- unc-42 (Homeobox protein unc-42): WBPaper00003555; WBPaper00060123; WBPaper00061549 | enriched, WBPaper00061340; WBPaper00065841
- unc-47 (Vesicular GABA transporter): WBPaper00050266
- vab-2 (Ephrin RBD domain-containing protein): WBPaper00044067
- zag-1 (Zinc finger E-box-binding homeobox protein zag-1): WBPaper00055360; WBPaper00060123 | enriched, WBPaper00061340; WBPaper00065841

Genes expressed here: WBPaper00034741 (9):
inx-12, inx-18, inx-2, inx-6, inx-7, inx-8, inx-9, unc-7, unc-9

Genes expressed here: WBPaper00060123 (14):
ceh-89, ceh-41, ceh-48, ceh-39, ceh-38, ceh-44, ceh-88, ceh-100, ceh-74, ceh-82, ceh-21, ceh-18, ceh-30, ceh-58

Genes expressed here: enriched, WBPaper00061340 (214):
abts-1, acr-2, arrd-4, atat-2, atgp-2, ben-1, C01G5.25, C05C10.5, C05C12.1, C05D11.13, C05E11.3, C06A6.4, C11E4.8, C13B4.1, C16D9.6, C18D1.2, C26B9.5, C26D10.6, C27H5.6, C29H12.6, C31H5.5, C34F6.10, C35C5.10, C50D2.2, C54G4.5,
cah-1, calf-1, casy-1, cccp-1, cdh-9, ceh-1, ctbp-1, cysl-1, dgk-2, dmsr-6, E02A10.3, egl-17, eva-1, F09B9.5, F09G8.5, F10E7.9, F10E9.10, F11C1.7, F13E9.11, F15B9.10, F15G9.1, F28B4.1, F28E10.1, F29B9.12, F30F8.10,
F32B5.2, F32D8.15, F33A8.7, F35A5.8, F35H12.6, F38B2.4, F38B6.6, F43C9.2, F45E1.1, F46C5.2, F46C5.4, F46G11.4, F54E4.3, F54F12.2, F54G2.1, F55H2.5, F56F10.2, F57B7.2, far-1, fbxa-41, flad-1, flp-11, fox-1, frm-1, frm-3,
frm-8, frpr-18, ftt-2, fum-1, gar-1, gdi-1, gnrr-1, goa-1, gpc-2, gpr-158, H11E01.3, hint-3, his-35, his-37, his-41, hlh-10, hlh-34, hmg-3, hot-6, istr-1, jip-1, jnk-1, K10C8.4, K10C9.1, K10G9.2,
kap-1, kcnl-2, kin-2, lec-3, lgc-57, lge-1, lin-2, lntl-1, lron-3, M03C11.1, mab-20, magu-3, maph-1.1, max-1, mec-12, mec-15, mnr-1, mpz-1, mrps-14, mtpn-1, nhr-45, nhx-5, nlf-1, nlp-41, npr-21,
npr-8, nrx-1, nssp-15, nssp-55, nssp-60, nssp-84, oma-2, oxy-5, parg-2, pde-4, pes-23, pghm-1, plx-2, pmp-3, pod-1, ppm-1.H, ptp-4A2, R05A10.7, R07G3.8, R08D7.5, rab-19, rab-3, rabi-1, rcan-1, rgs-6,
ric-19, ric-4, rund-1, sax-7, sipa-1, slc-17.1, slo-2, snt-3, sol-1, sol-2, sru-45, srx-45, stg-1, str-81, svop-1, T03G6.3, T04F8.9, T07D3.2, T10B5.4, T28D6.5, tag-180, tag-275, tam-1, tbc-16, tbc-18,
tbc-7, tent-5, tmem-132, tpan-1, tsp-11, tsp-20, twk-13, ubh-1, ubh-2, ufd-3, unc-10, unc-115, unc-53, unc-76, unc-79, unc-8, unc-80, vab-9, W01A8.6, W02C12.2, W05B5.1, Y106G6G.2, Y106G6G.4, Y17G7B.22, Y18H1A.18,
Y32H12A.6, Y34D9A.8, Y41C4A.17, Y54E10BL.3, Y57G11C.22, Y57G11C.46, Y73F8A.5, ZC449.5, ZC487.1, ZK265.7, ZK54.3, ZK816.1, znf-474, zzz-1

Genes expressed here: enriched, WBPaper00061340; WBPaper00065841 (71):
acc-1, add-1, alp-1, arrd-15, avr-14, C08D8.7, C44H4.8, C52E2.4, cat-6, cla-1, dop-3, egl-21, egl-3, exc-9, exp-2, F18E9.1, F20D6.8, F28F9.2, F33D11.16, F35D2.3, F53A2.1, F53C3.4, F54F7.2, F58E6.11, fmi-1,
glb-28, gogo-1, gopc-1, H03E18.2, hot-2, hot-3, hst-3.2, ida-1, iglr-3, K02F2.5, K09E9.1, K09H11.6, lgc-38, M03F8.6, marc-4, nlp-10, nlp-18, nlp-50, nlp-59, nlp-69, nlp-8, nrsn-1, nssp-1, nssp-18, nssp-3,
nssp-37, nssp-80, pamn-1, pgal-1, ptb-1, R04E5.7, rbf-1, sbt-1, ser-3, snt-7, sto-4, T03D8.6, T11B7.5, tbc-8, twk-16, twk-17, twk-44, twk-47, unc-104, Y72A10A.1, ZC404.15

Genes expressed here: enriched, WBPaper00065841 (307):
pxn-2, F32D1.3, gcy-37, F54C9.7, srw-71, lgc-54, ift-74, F26H9.5, cab-1, lgc-42, twk-46, fbxc-41, C47E8.3, lgc-20, dyf-2, trp-4, twk-3, scd-1, slc-17.5, Y64G10A.7, cca-1, F31F4.17, Y32F6A.4, glb-4, ift-81,
sul-2, flp-12, mks-3, F09E10.7, unc-31, Y102A11A.9, R11G1.1, ZC13.2, dyf-5, arrd-23, glb-14, zig-2, ten-1, cat-1, flp-9, T21C9.11, H35N09.1, del-3, Y17D7C.9, nhr-189, linc-31, F47G4.5, F14D7.4, F59F3.6, acr-20,
T22F7.4, skr-21, nphp-2, npr-36, Y97E10AL.1, T05B9.2, K08F8.7, R10F2.4, C27A2.8, F46A8.1, nlp-45, irk-1, dyf-13, nssp-86, dop-2, best-23, twk-43, grl-10, mapk-15, bas-1, C23H3.9, exp-1, srxa-12, ZC266.1, che-11,
uggt-2, asic-2, flp-33, cua-1, F09E10.6, C07C7.1, cpd-2, cdkl-1, acp-4, gar-3, ptp-8, ast-1, R11G1.7, B0244.4, F31B12.3, npr-25, F19C7.8, tba-9, bbs-9, cat-2, shc-2, nlp-55, tph-1, che-12, osm-5,
Y45G5AM.6, K02D3.1, nlg-1, secs-1, dlgr-1, dyf-6, F56H6.2, F10C2.9, bbs-1, scd-2, egl-2, F49E12.8, mks-5, frpr-12, osm-1, spp-24, bbs-8, lgc-53, daf-10, nssp-64, ifta-2, Y41G9A.6, F59B10.2, gpa-14, flp-4,
ptrg-1, cil-7, ZK1251.5, paf-1, lgc-10, maph-9, che-3, ttll-11, kvs-5, dyf-18, egl-23, F46F2.4, F46A8.11, T01B10.5, K03A1.4, nlp-88, cutl-15, C33A12.4, ins-29, acp-2, bbs-5, ift-139, dyf-11, F13H6.5, nssp-44,
W04C9.8, dmsr-7, lgc-58, dmsr-4, F46B3.7, daf-7, nekl-4, cdk-5, fmil-1, B0302.2, C29F7.1, F45H10.5, ilys-4, che-2, F46B3.2, mec-9, wdr-60, F35B12.10, mgl-1, C45G9.11, wrt-9, acs-24, plr-1, Y54G2A.16, irk-2,
spe-9, hrpa-2, lad-2, npr-39, F20B6.4, nssp-89, aqp-6, D1014.13, nssp-73, amt-3, cdh-12, F18G5.6, C06C3.3, clc-7, ZK185.2, F40G12.2, D1014.2, F47D12.3, txt-13, die-1, F56F11.1, R12G8.1, dyf-1, nlp-68, nca-2,
osm-12, C05D9.4, rnf-145, tbx-2, ZK742.6, flp-16, lgc-9, acc-2, F56F3.7, npr-15, siss-1, che-13, nssp-10, Y52B11A.4, best-26, hlh-2, Y53C12B.7, twk-25, dop-1, ccep-290, F46B3.20, C09E7.10, C04A11.2, hot-4, bbs-2,
F49C12.2, tkr-3, tmem-189, T10E9.5, F36D4.4, ins-28, ZC334.13, alr-1, dat-1, dmsr-3, snt-2, ZK131.11, fkh-8, set-11, tbb-4, ZK757.10, amt-2, twnk-1, lgc-49, F58H7.1, kin-32, efhc-1, C06E7.2, T08G11.3, zchc-1A,
osm-6, glam-3, F23C8.13, nssp-34, shw-1, frpr-9, egl-43, lron-15, arrd-17, ift-20, ocr-2, dgn-1, glb-6, nssp-28, nssp-2, del-2, mab-23, nhr-6, ins-25, syd-1, K07C11.7, dyf-3, tiam-1, Y47A7.2, asic-1,
F22F4.4, rabr-2, daf-37, nssp-67, glc-3, F52H2.3, F53C3.3, F53C3.6, F20A1.4, ifta-1, ZC449.8, nphp-4, Y39A3B.1, F46A8.13, C50B8.5, nssp-90, F36D4.1, npr-40, ctdh-1, nlp-79, shk-1, tag-89, lin-39, W04C9.5, glrx-10,
R11F4.2, F23F1.6, C50F2.7, npr-1, nssp-68, F13E6.2, sfxn-1.1
